Gene set: Absent Eyelashes
Species: Homo sapiens
Database: Harmonizome dataset DisGeNET Gene-Phenotype Associations
Description: Lack of eyelashes. (Human Phenotype Ontology, HP_0000561)
Link: https://www.disgenet.org/browser/0/1/0/C1843005
Set type: phenotype
Association: gene-phenotype associations curated from genetic association studies
Measurement: genetic association by data aggregation from genome-wide association and other genetic association studies

Genes (21):
- TWIST2 (twist family bHLH transcription factor 2)
- POLR1D (RNA polymerase I and III subunit D)
- TCOF1 (treacle ribosome biogenesis factor 1)
- PKP1 (plakophilin 1)
- LMNA (lamin A/C)
- FRAS1 (Fraser extracellular matrix complex subunit 1)
- MBTPS2 (membrane bound transcription factor peptidase, site 2)
- TP63 (tumor protein p63)
- BRAF (B-Raf proto-oncogene, serine/threonine kinase)
- HOXC13 (homeobox C13)
- RIPK4 (receptor interacting serine/threonine kinase 4)
- GJB2 (gap junction protein beta 2)
- RECQL4 (RecQ like helicase 4)
- ZMPSTE24 (zinc metallopeptidase STE24)
- POLR1C (RNA polymerase I and III subunit C)
- LRP1 (LDL receptor related protein 1)
- HR (HR lysine demethylase and nuclear receptor corepressor)
- SOX18 (SRY-box transcription factor 18)
- PHGDH (phosphoglycerate dehydrogenase)
- EDA (ectodysplasin A)
- KRT85 (keratin 85)
